# ICD10:K769

Organism: Homo sapiens
Source: DISEASES (Jensen lab), knowledge channel; confidence from 1 to 5

Genes annotated directly: confidence 5, MedlinePlus (9):
ABCA2, APOC3, GCKR, JAG1, MBOAT7, NOTCH2, PNPLA3, TM6SF2, TRIB1
